Organism: Drosophila melanogaster
Source: FlyEnrichr library GO Biological Process GeneRIF
Set type: genes linked to the term through PubMed papers that mention both

Genes (15):
- Atf3 (Activating transcription factor 3)
- bou (boudin)
- cno (canoe)
- crb (crumbs)
- ct (cut)
- CYLD (Cylindromatosis)
- Egfr (Epidermal growth factor receptor)
- kn (knot)
- mesh (mesh)
- PlexA (Plexin A)
- Rap1 (Rap1 GTPase)
- Sema1a (Semaphorin 1a)
- serp (serpentine)
- Ssk (Snakeskin)
- Tsp2A (Tetraspanin 2A)

Gene list: plasma membrane organization (GO:0007009)
